Curated Gene Ontology annotations of one organism
Evidence codes: IDA direct assay

oxygen transport (biological process, GO:0015671)
- HBAD (Hemoglobin subunit alpha-D): involved in, IDA PMID:15567161
- P84792 (Hemoglobin subunit beta): involved in, IDA PMID:11829480
- P84790 (Hemoglobin subunit alpha-A): involved in, IDA PMID:11829480

oxygen binding (molecular function, GO:0019825)
- HBAD: enables, IDA PMID:15567161
- P84792: enables, IDA PMID:11829480
- P84790: enables, IDA PMID:11829480

hemoglobin complex (cellular component, GO:0005833)
- HBAD: part of, IDA PMID:15567161
- P84792: part of, IDA PMID:11829480
- P84790: part of, IDA PMID:11829480

Organism: Aythya fuligula
